SNRNP70 (Homo sapiens): relations recorded in curated interaction databases (part 1 of 2)

SNRNP70 interacts with AAGAB (IntAct) [PMID 28877994]; AAK1 (IntAct) [PMID 28877994]; AAR2 (BioGRID) [PMID 28515276]; AASDHPPT (IntAct) [PMID 28877994]; ABCF1 (BioGRID) [PMID 29802200]; ABLIM1 (IntAct) [PMID 28877994]; ACAA1 (IntAct) [PMID 28877994]; ACAD11 (BioGRID) [PMID 29802200]; ACAT1 (IntAct) [PMID 28877994]; ACIN1 (BioGRID) [PMID 29802200]; ACLY (IntAct) [PMID 28877994]; ACOT9 (BioGRID) [PMID 29802200]; ACTC1 (IntAct/BioGRID) [PMID 28877994, 29802200, 30890647]; ACTG1 (IntAct) [PMID 28877994]; ACTL8 (IntAct) [PMID 28877994]; ACTN1 (IntAct) [PMID 28877994]; ACTN4 (IntAct) [PMID 28877994]; ACTR1A (IntAct) [PMID 28877994]; ACTR1B (BioGRID) [PMID 31805275]; ACTR2 (IntAct) [PMID 28877994]; ACTR3 (IntAct) [PMID 28877994]; ADA (IntAct) [PMID 28877994]; ADAR (BioGRID) [PMID 29802200]; ADARB1 (IntAct) [PMID 35914814]; ADD1 (IntAct) [PMID 28877994].
SNRNP70 interacts with ADD3 (IntAct) [PMID 28877994]; ADRM1 (IntAct) [PMID 28877994]; AFG2A (BioGRID) [PMID 29802200]; AFG2B (BioGRID) [PMID 29802200]; AGO2 (IntAct) [PMID 28877994]; AHCY (IntAct) [PMID 28877994]; AHCYL1 (BioGRID) [PMID 35831314]; AHNAK (IntAct) [PMID 28877994]; AHSA1 (IntAct) [PMID 28877994]; AIFM1 (IntAct/BioGRID) [PMID 30021884]; AIMP1 (IntAct) [PMID 28877994]; AIMP2 (IntAct) [PMID 28877994]; AKAP8 (BioGRID) [PMID 29802200]; AKAP8L (BioGRID) [PMID 29802200]; ALDOA (IntAct) [PMID 28877994]; ALPG (IntAct) [PMID 28877994]; ALPI (IntAct) [PMID 28877994]; ALYREF (BioGRID) [PMID 29802200]; ANXA2 (IntAct) [PMID 28877994]; ANXA7 (IntAct) [PMID 28877994]; AP1B1 (IntAct) [PMID 28877994]; AP1G1 (IntAct) [PMID 28877994]; AP1M1 (IntAct) [PMID 28877994]; AP1M2 (IntAct) [PMID 28877994]; AP2A1 (IntAct) [PMID 28877994].
SNRNP70 interacts with AP2A2 (IntAct) [PMID 28877994]; AP2B1 (IntAct) [PMID 28877994]; AP2M1 (IntAct) [PMID 28877994]; APOBEC3B (BioGRID) [PMID 34004371]; APOBEC3C (BioGRID) [PMID 29802200]; APOBEC3F (IntAct/BioGRID) [PMID 28877994, 29802200, 33961781]; APOE (IntAct) [PMID 28877994, 31413325]; APP (BioGRID) [PMID 21244100, 21832049]; AQR (BioGRID) [PMID 29802200]; ARFGAP1 (IntAct) [PMID 28877994]; ARGLU1 (BioGRID) [PMID 26344197, 29802200]; ARHGAP20 (BioGRID) [PMID 32203420]; ARHGAP24 (BioGRID) [PMID 32203420, 36168627]; ARHGAP35 (BioGRID) [PMID 32203420]; ARHGAP9 (BioGRID) [PMID 32203420]; ARHGEF16 (BioGRID) [PMID 32203420]; ARHGEF2 (BioGRID) [PMID 29802200]; ARIH2 (BioGRID) [PMID 31253590]; ARL6IP4 (BioGRID) [PMID 29802200]; ARPC1A (IntAct) [PMID 28877994]; ARPC1B (IntAct) [PMID 28877994]; ARPC2 (IntAct) [PMID 28877994]; ARSF (HPRD) [PMID 9685421]; ASH2L (IntAct) [PMID 28877994]; ASPH (BioGRID) [PMID 29802200].
SNRNP70 interacts with ATF1 (BioGRID) [PMID 29802200, 29884807, 35271311]; ATP1A1 (IntAct) [PMID 28877994]; ATP1B3 (IntAct) [PMID 28877994]; ATP6AP1 (IntAct) [PMID 28877994]; ATP6V0A1 (IntAct) [PMID 28877994]; ATP6V0D1 (IntAct) [PMID 28877994]; ATP6V1A (IntAct) [PMID 28877994]; ATP6V1C1 (IntAct) [PMID 28877994]; ATXN2 (BioGRID) [PMID 29802200]; ATXN2L (IntAct) [PMID 28877994]; AURKA (IntAct/BioGRID) [PMID 28877994, 32989298]; BACE2 (IntAct) [PMID 35914814]; BAG5 (IntAct) [PMID 28877994]; BARD1 (BioGRID) [PMID 22990118]; BASP1 (IntAct) [PMID 28877994]; BBX (BioGRID) [PMID 29802200]; BCAS2 (BioGRID) [PMID 29802200]; BCLAF1 (IntAct/BioGRID) [PMID 28514442, 29802200, 33961781]; BIN1 (IntAct) [PMID 28877994]; BIRC3 (BioGRID) [PMID 30948266]; BMI1 (IntAct) [PMID 34316702]; BMP2K (IntAct) [PMID 28877994]; BMS1 (BioGRID) [PMID 29802200]; BOD1L1 (IntAct) [PMID 28877994]; BOP1 (BioGRID) [PMID 29802200].
SNRNP70 interacts with BRD4 (BioGRID) [PMID 31239290, 35987950]; BRIX1 (BioGRID) [PMID 29802200]; BST2 (IntAct) [PMID 28877994]; BTRC (BioGRID) [PMID 11850407]; BUB3 (IntAct/BioGRID) [PMID 28877994, 29802200]; BYSL (BioGRID) [PMID 29802200]; BZW1 (IntAct/BioGRID) [PMID 28877994, 35831314]; C10orf88 (IntAct) [PMID 28877994]; C19orf53 (BioGRID) [PMID 29802200]; C1QBP (IntAct/BioGRID) [PMID 28877994, 29802200]; C1orf198 (IntAct) [PMID 28877994]; C1orf35 (IntAct/BioGRID) [PMID 28877994, 29802200]; C7orf25 (BioGRID) [PMID 29802200]; C7orf50 (BioGRID) [PMID 29802200]; C8orf33 (BioGRID) [PMID 29802200]; CAAP1 (BioGRID) [PMID 29802200]; CADM1 (IntAct) [PMID 28877994]; CALCOCO1 (IntAct) [PMID 28877994]; CALCOCO2 (IntAct) [PMID 28877994]; CALD1 (IntAct) [PMID 28877994]; CALM1 (BioGRID) [PMID 29802200]; CALM2 (BioGRID) [PMID 29802200]; CALM3 (BioGRID) [PMID 29802200]; CALR (IntAct) [PMID 28877994]; CALU (BioGRID) [PMID 29802200].
SNRNP70 interacts with CAND1 (IntAct/BioGRID) [PMID 21145461]; CAPRIN1 (IntAct/BioGRID) [PMID 28877994, 29802200, 35831314]; CAPZA1 (IntAct) [PMID 28877994]; CAPZA2 (IntAct) [PMID 28877994]; CASC3 (BioGRID) [PMID 29802200]; CASK (IntAct) [PMID 28877994]; CASP3 (BioGRID) [PMID 8642305]; CASS4 (IntAct) [PMID 31413325]; CBS (IntAct) [PMID 35914814]; CCAR1 (BioGRID) [PMID 29802200]; CCAR2 (IntAct/BioGRID) [PMID 28877994, 29802200]; CCDC124 (BioGRID) [PMID 29802200]; CCDC137 (IntAct/BioGRID) [PMID 28514442, 29802200]; CCDC59 (IntAct/BioGRID) [PMID 28514442]; CCDC9 (BioGRID) [PMID 33961781]; CCNF (BioGRID) [PMID 33729478, 36114006]; CCNK (BioGRID) [PMID 29802200]; CCNT1 (BioGRID) [PMID 29802200]; CCNT2 (BioGRID) [PMID 29802200]; CCNY (IntAct) [PMID 28877994]; CCT3 (IntAct) [PMID 28877994]; CCT5 (IntAct) [PMID 28877994]; CCT6A (IntAct) [PMID 28877994]; CCT8 (IntAct) [PMID 28877994]; CD2AP (IntAct) [PMID 28877994, 31413325].
SNRNP70 interacts with CD2BP2 (BioGRID) [PMID 28561026, 29802200]; CD55 (IntAct) [PMID 28877994]; CDC14B (BioGRID) [PMID 27432908]; CDC42 (BioGRID) [PMID 31478661]; CDC42BPA (BioGRID) [PMID 29802200]; CDC5L (IntAct/BioGRID) [PMID 20467437, 28514442, 29802200, 33961781]; CDCA3 (IntAct) [PMID 28877994]; CDH1 (IntAct) [PMID 28877994]; CDK1 (BioGRID) [PMID 29802200]; CDK11B (BioGRID) [PMID 29802200]; CDK12 (BioGRID) [PMID 29802200]; CDK5RAP1 (BioGRID) [PMID 29802200]; CDK8 (IntAct/BioGRID) [PMID 32707033]; CDK9 (BioGRID) [PMID 29802200]; CDKL3 (IntAct/BioGRID) [PMID 21988832]; CEBPA (IntAct) [PMID 28877994]; CELF1 (IntAct) [PMID 31413325]; CEP170 (BioGRID) [PMID 29802200]; CEP63 (IntAct/BioGRID) [PMID 17043677, 31413325, 35709258]; CEP78 (BioGRID) [PMID 29802200]; CFAP20 (BioGRID) [PMID 29802200]; CFAP298 (IntAct) [PMID 35914814]; CFL1 (IntAct) [PMID 28877994]; CGN (IntAct) [PMID 28877994]; CHD3 (BioGRID) [PMID 28977666].
SNRNP70 interacts with CHD4 (BioGRID) [PMID 28977666]; CHERP (IntAct/BioGRID) [PMID 22365833, 29802200]; CHMP4B (IntAct) [PMID 28877994]; CHMP4C (BioGRID) [PMID 31586073]; CHORDC1 (IntAct) [PMID 28877994]; CHTOP (BioGRID) [PMID 29802200]; CIAO1 (IntAct) [PMID 28877994]; CIAPIN1 (IntAct) [PMID 28877994]; CIRBP (BioGRID) [PMID 29802200]; CIT (BioGRID) [PMID 31586073]; CKAP4 (IntAct) [PMID 28877994]; CKB (IntAct) [PMID 28877994]; CKMT1A (BioGRID) [PMID 29802200]; CKMT1B (BioGRID) [PMID 29802200]; CLASP2 (BioGRID) [PMID 29802200]; CLASRP (BioGRID) [PMID 29802200]; CLDND1 (IntAct) [PMID 28877994]; CLINT1 (IntAct) [PMID 28877994]; CLK2 (IntAct/BioGRID) [PMID 21988832, 28514442, 32296183, 33961781]; CLK3 (IntAct/BioGRID) [PMID 28514442, 29802200, 33961781]; CLNS1A (IntAct) [PMID 28877994]; CLPB (BioGRID) [PMID 29802200]; CLTA (IntAct) [PMID 28877994]; CLTB (IntAct) [PMID 28877994]; CLTC (IntAct) [PMID 28877994].
SNRNP70 interacts with CLU (IntAct) [PMID 28877994]; CMAS (IntAct) [PMID 28877994]; CMSS1 (BioGRID) [PMID 29802200]; CMTR2 (IntAct/BioGRID) [PMID 28514442, 33961781]; CNN2 (IntAct) [PMID 28877994]; CNN3 (IntAct) [PMID 28877994]; CNP (IntAct) [PMID 28877994]; CNTN4 (IntAct) [PMID 28877994]; COBL (IntAct) [PMID 28877994]; COBLL1 (IntAct) [PMID 28877994]; COPA (BioGRID) [PMID 29802200]; COPG1 (IntAct) [PMID 28877994]; COPS3 (IntAct) [PMID 28877994]; COPS4 (IntAct) [PMID 28877994]; COPS5 (IntAct/BioGRID) [PMID 21145461]; COPS6 (IntAct/BioGRID) [PMID 21145461]; CORO1B (IntAct) [PMID 28877994]; CORO1C (IntAct) [PMID 28877994]; CPNE1 (IntAct) [PMID 28877994]; CPSF1 (BioGRID) [PMID 29802200]; CPSF2 (BioGRID) [PMID 29802200]; CPSF3 (IntAct/BioGRID) [PMID 28877994, 29802200]; CPSF4 (BioGRID) [PMID 29802200]; CPSF6 (BioGRID) [PMID 29802200, 35271311]; CPSF7 (BioGRID) [PMID 29802200].
SNRNP70 interacts with CRACD (IntAct) [PMID 28877994]; CRKL (IntAct) [PMID 28877994]; CRNKL1 (BioGRID) [PMID 26344197, 35831314]; CRP (BioGRID/HPRD) [PMID 2477447]; CSDE1 (BioGRID) [PMID 29802200]; CSNK1A1 (IntAct) [PMID 28877994]; CSNK1D (IntAct) [PMID 28877994]; CSNK1G3 (IntAct) [PMID 28877994]; CSNK2A1 (IntAct/BioGRID) [PMID 22113938, 28877994, 29802200]; CSNK2A2 (BioGRID) [PMID 29802200]; CSNK2B (BioGRID) [PMID 29802200]; CSTF1 (BioGRID) [PMID 29802200]; CSTF2 (BioGRID) [PMID 29802200]; CSTF3 (BioGRID) [PMID 29802200]; CTDP1 (HPRD) [PMID 12560496]; CTNNA1 (IntAct) [PMID 28877994]; CTNNB1 (IntAct) [PMID 28877994]; CTNNBL1 (BioGRID) [PMID 35831314]; CTNND1 (IntAct) [PMID 28877994]; CTTN (IntAct) [PMID 28877994]; CUL1 (IntAct/BioGRID) [PMID 11850407, 21145461]; CUL2 (IntAct/BioGRID) [PMID 21145461]; CUL3 (IntAct/BioGRID) [PMID 21145461, 35563538]; CUL4A (IntAct/BioGRID) [PMID 21145461]; CUL4B (IntAct/BioGRID) [PMID 21145461, 28225217].
SNRNP70 interacts with CUL5 (IntAct/BioGRID) [PMID 21145461]; CUL7 (BioGRID) [PMID 24711643]; CWC15 (BioGRID) [PMID 35831314]; CXADR (IntAct) [PMID 28877994]; CXXC1 (IntAct) [PMID 28877994]; CYFIP2 (BioGRID) [PMID 29802200]; DAB2 (IntAct) [PMID 28877994]; DAP3 (IntAct/BioGRID) [PMID 28514442, 29802200]; DBN1 (IntAct/BioGRID) [PMID 28877994, 29802200]; DBT (BioGRID) [PMID 29802200]; DCAF7 (IntAct) [PMID 28877994]; DCP1A (IntAct) [PMID 28877994]; DCP1B (IntAct) [PMID 28877994]; DCUN1D1 (IntAct/BioGRID) [PMID 21145461]; DCUN1D3 (IntAct) [PMID 28877994]; DDB1 (BioGRID) [PMID 29802200]; DDRGK1 (BioGRID) [PMID 32807901]; DDX1 (IntAct/BioGRID) [PMID 28877994, 29802200]; DDX17 (IntAct/BioGRID/HPRD) [PMID 12193588, 28877994, 29802200]; DDX18 (BioGRID) [PMID 29802200]; DDX20 (IntAct/BioGRID) [PMID 24981860, 28514442, 28877994, 29395067, 29802200, 33961781]; DDX21 (IntAct/BioGRID) [PMID 28877994, 29802200, 35271311]; DDX23 (BioGRID) [PMID 29802200]; DDX24 (BioGRID) [PMID 29802200]; DDX31 (BioGRID) [PMID 29802200].
SNRNP70 interacts with DDX39B (BioGRID) [PMID 35831314]; DDX3X (IntAct/BioGRID) [PMID 28877994, 29802200]; DDX41 (IntAct/BioGRID) [PMID 25920683, 28877994, 29802200]; DDX42 (IntAct) [PMID 28877994]; DDX5 (IntAct/BioGRID) [PMID 28877994, 29802200]; DDX50 (BioGRID) [PMID 29802200]; DDX52 (BioGRID) [PMID 29802200]; DDX54 (BioGRID) [PMID 29802200]; DDX56 (BioGRID) [PMID 29802200]; DDX6 (IntAct/BioGRID) [PMID 28877994, 29802200]; DECR1 (BioGRID) [PMID 29802200]; DEK (BioGRID) [PMID 29802200, 35831314]; DENND1A (IntAct) [PMID 28877994]; DENND4A (IntAct/BioGRID) [PMID 30021884]; DEPDC1B (BioGRID) [PMID 32203420]; DES (BioGRID) [PMID 22939629]; DGCR8 (BioGRID) [PMID 29802200]; DHCR7 (IntAct) [PMID 28877994]; DHPS (IntAct) [PMID 28877994]; DHX15 (IntAct/BioGRID) [PMID 28877994, 29802200]; DHX29 (BioGRID) [PMID 29802200]; DHX30 (BioGRID) [PMID 29802200]; DHX36 (BioGRID) [PMID 29802200]; DHX57 (BioGRID) [PMID 29802200]; DHX8 (BioGRID) [PMID 29802200].
SNRNP70 interacts with DHX9 (BioGRID) [PMID 29802200]; DICER1 (IntAct) [PMID 28877994]; DIMT1 (BioGRID) [PMID 29802200]; DIS3L (IntAct/BioGRID) [PMID 26496610]; DKC1 (IntAct/BioGRID) [PMID 28514442, 29802200, 33961781]; DLG1 (IntAct) [PMID 28877994]; DLST (IntAct) [PMID 28877994]; DNAJA1 (IntAct/BioGRID) [PMID 28877994, 29802200, 35831314]; DNAJA2 (IntAct/BioGRID) [PMID 28877994, 29802200]; DNAJA3 (IntAct/BioGRID) [PMID 28877994, 29802200]; DNAJB1 (IntAct) [PMID 28877994]; DNAJB11 (IntAct) [PMID 28877994]; DNAJB12 (IntAct) [PMID 28877994]; DNAJB2 (IntAct) [PMID 28877994]; DNAJB6 (BioGRID) [PMID 29802200]; DNAJC9 (BioGRID) [PMID 29802200]; DNMBP (IntAct) [PMID 28877994]; DOCK8 (BioGRID) [PMID 32203420]; DPF2 (BioGRID) [PMID 28533407]; DPP4 (IntAct) [PMID 28877994]; DRAP1 (BioGRID) [PMID 35831314]; DRG1 (IntAct/BioGRID) [PMID 28877994, 29802200]; DSG2 (IntAct) [PMID 28877994]; DSP (IntAct) [PMID 28877994]; DYRK1A (IntAct) [PMID 35914814].
SNRNP70 interacts with E2F4 (BioGRID) [PMID 35253629]; EBNA1BP2 (BioGRID) [PMID 29802200]; ECT2 (BioGRID) [PMID 31586073]; EDC3 (IntAct) [PMID 28877994]; EDC4 (IntAct) [PMID 28877994]; EED (BioGRID) [PMID 24457600]; EEF1A1 (IntAct) [PMID 28877994]; EEF1D (IntAct) [PMID 28877994]; EEF1G (IntAct) [PMID 28877994]; EEF2 (IntAct) [PMID 28877994]; EEFSEC (BioGRID) [PMID 29802200]; EFTUD2 (BioGRID/HPRD) [PMID 12456665, 28515276, 29802200]; EHD1 (IntAct) [PMID 28877994]; EIF2A (BioGRID) [PMID 29802200]; EIF2AK2 (BioGRID) [PMID 29802200]; EIF2B4 (BioGRID) [PMID 29802200]; EIF2S1 (IntAct/BioGRID) [PMID 28877994, 29802200]; EIF2S2 (BioGRID) [PMID 29802200]; EIF2S3 (BioGRID) [PMID 29802200]; EIF3A (IntAct) [PMID 28877994]; EIF3B (IntAct) [PMID 28877994]; EIF3D (IntAct) [PMID 28877994]; EIF3G (IntAct) [PMID 28877994]; EIF3H (IntAct) [PMID 28877994]; EIF3I (IntAct) [PMID 28877994].
SNRNP70 interacts with EIF3J (IntAct) [PMID 28877994]; EIF3L (BioGRID) [PMID 35831314]; EIF3M (IntAct) [PMID 28877994]; EIF4A1 (IntAct) [PMID 28877994]; EIF4A3 (IntAct/BioGRID) [PMID 23084401, 28877994, 29802200]; EIF4B (IntAct) [PMID 28877994]; EIF4ENIF1 (IntAct) [PMID 28877994]; EIF4G1 (BioGRID) [PMID 29802200]; EIF5B (BioGRID) [PMID 29802200]; EIF6 (BioGRID) [PMID 29802200]; ELAC2 (BioGRID) [PMID 29802200]; ELAVL1 (IntAct/BioGRID) [PMID 28877994, 29802200]; ELAVL2 (BioGRID) [PMID 29802200]; ELOA (BioGRID) [PMID 29802200]; EMD (IntAct) [PMID 28877994]; EML4 (IntAct/BioGRID) [PMID 28877994, 35831314]; EMP2 (IntAct) [PMID 28877994]; EP300 (BioGRID) [PMID 30110629]; EPB41L1 (IntAct) [PMID 28877994]; EPB41L2 (IntAct/BioGRID) [PMID 28877994, 35831314]; EPB41L5 (IntAct) [PMID 28877994]; EPCAM (IntAct) [PMID 28877994]; EPHA1 (IntAct) [PMID 31413325]; EPHA4 (IntAct) [PMID 31413325]; EPN1 (IntAct) [PMID 28877994].
SNRNP70 interacts with EPN3 (IntAct) [PMID 28877994]; EPRS1 (IntAct) [PMID 28877994]; EPS15 (IntAct) [PMID 28877994]; EPS15L1 (IntAct) [PMID 28877994]; EPS8L2 (IntAct) [PMID 28877994]; EPSTI1 (IntAct) [PMID 28877994]; ERAL1 (IntAct/BioGRID) [PMID 28877994, 29802200]; ERH (BioGRID) [PMID 29802200]; ERLIN1 (IntAct) [PMID 28877994]; ERLIN2 (IntAct) [PMID 28877994]; ERP44 (IntAct) [PMID 28877994]; ESR2 (BioGRID) [PMID 29509190]; EWSR1 (BioGRID) [PMID 29884807]; EXOSC1 (BioGRID) [PMID 29802200]; EXOSC10 (BioGRID) [PMID 29802200]; EXOSC2 (BioGRID) [PMID 29802200]; EXOSC4 (BioGRID) [PMID 29802200]; EXOSC5 (BioGRID) [PMID 29802200]; EXOSC6 (BioGRID) [PMID 29802200]; EXOSC7 (IntAct/BioGRID) [PMID 28877994, 29802200]; EXOSC8 (IntAct) [PMID 28877994]; EXOSC9 (BioGRID) [PMID 29802200]; EZH2 (BioGRID) [PMID 24457600, 36517590]; EZR (IntAct) [PMID 28877994]; FAM120A (BioGRID) [PMID 29802200].
SNRNP70 interacts with FAM221A (IntAct) [PMID 28877994]; FAM98A (BioGRID) [PMID 29802200]; FANCI (BioGRID) [PMID 29802200]; FAR1 (BioGRID) [PMID 29802200]; FARP1 (IntAct) [PMID 28877994]; FASN (IntAct) [PMID 28877994]; FASTKD2 (BioGRID) [PMID 29802200]; FAU (BioGRID) [PMID 29802200]; FBL (BioGRID) [PMID 29802200]; FBXO22 (IntAct) [PMID 28877994]; FCHO2 (IntAct) [PMID 28877994]; FDFT1 (IntAct) [PMID 28877994]; FERMT2 (IntAct) [PMID 31413325]; FH (IntAct) [PMID 28877994]; FIP1L1 (BioGRID) [PMID 29802200]; FLII (IntAct) [PMID 28877994]; FLNA (IntAct) [PMID 28877994]; FLOT1 (IntAct) [PMID 28877994]; FLOT2 (IntAct) [PMID 28877994]; FMC1 (BioGRID) [PMID 29802200]; FMNL2 (IntAct) [PMID 28877994]; FMR1 (IntAct/BioGRID) [PMID 28877994, 29802200]; FN1 (IntAct/BioGRID) [PMID 19738201]; FN3K (IntAct) [PMID 28877994]; FOLR1 (IntAct/BioGRID) [PMID 28877994, 34185411].
SNRNP70 interacts with FOXC1 (BioGRID) [PMID 34551306]; FOXP1 (IntAct/BioGRID) [PMID 28514442]; FRG1 (BioGRID) [PMID 29802200]; FRK (IntAct/BioGRID) [PMID 32707033]; FTCD (IntAct) [PMID 35914814]; FTSJ3 (BioGRID) [PMID 29802200]; FUBP3 (BioGRID) [PMID 29802200]; FUS (IntAct/BioGRID) [PMID 28877994, 29802200, 29884807, 35271311]; FXR1 (IntAct/BioGRID) [PMID 28877994, 29802200]; FXR2 (BioGRID) [PMID 29802200]; FYN (IntAct) [PMID 31413325]; FYTTD1 (BioGRID) [PMID 29802200]; FZR1 (BioGRID) [PMID 33306668]; G3BP1 (IntAct/BioGRID) [PMID 28877994, 29802200]; G3BP2 (IntAct/BioGRID) [PMID 28877994, 29802200]; GABARAP (IntAct) [PMID 20562859]; GABARAPL1 (IntAct) [PMID 20562859]; GABARAPL2 (IntAct) [PMID 20562859]; GADD45GIP1 (BioGRID) [PMID 29802200]; GAK (IntAct) [PMID 28877994]; GANAB (IntAct) [PMID 28877994]; GAPDH (IntAct) [PMID 28877994]; GAR1 (IntAct/BioGRID) [PMID 28514442, 29802200]; GATA4 (BioGRID) [PMID 35182466]; GATAD2A (BioGRID) [PMID 35831314].
SNRNP70 interacts with GATD3 (IntAct) [PMID 35914814]; GCDH (BioGRID) [PMID 29802200]; GCN1 (BioGRID) [PMID 22939629, 29802200]; GDI2 (IntAct) [PMID 28877994]; GEMIN2 (IntAct/DIP/BioGRID/HPRD) [PMID 9447963, 24981860, 26828962, 28514442, 28877994, 29802200 and 1 more]; GEMIN4 (IntAct/BioGRID) [PMID 24981860, 28514442, 28877994, 29802200, 33961781]; GEMIN5 (IntAct/BioGRID) [PMID 26496610, 28514442, 28877994, 29802200, 33961781]; GEMIN6 (IntAct/BioGRID) [PMID 24981860, 28514442, 29802200, 33961781]; GEMIN7 (IntAct/BioGRID) [PMID 24981860, 26496610, 28514442, 29802200, 33961781]; GEMIN8 (IntAct/BioGRID) [PMID 24981860, 28514442, 28877994, 29802200, 33961781]; GGH (IntAct) [PMID 28877994]; GIPC1 (IntAct) [PMID 28877994]; GJA1 (IntAct) [PMID 28877994]; GLDC (IntAct) [PMID 28877994]; GLG1 (IntAct) [PMID 28877994]; GLRX3 (IntAct) [PMID 28877994]; GNA11 (IntAct) [PMID 28877994]; GNA13 (IntAct) [PMID 28877994]; GNAI2 (IntAct) [PMID 28877994]; GNAI3 (IntAct) [PMID 28877994]; GNAQ (IntAct) [PMID 28877994]; GNAS (IntAct) [PMID 28877994]; GNB1 (IntAct) [PMID 28877994]; GNB2 (IntAct/BioGRID) [PMID 28877994, 29802200]; GNL2 (BioGRID) [PMID 29802200].
SNRNP70 interacts with GNL3 (BioGRID) [PMID 29802200]; GNPDA1 (IntAct) [PMID 28877994]; GPATCH4 (BioGRID) [PMID 29802200]; GPATCH8 (BioGRID) [PMID 29802200]; GPC1 (IntAct) [PMID 28877994]; GPC3 (IntAct) [PMID 28877994]; GPRC5A (IntAct) [PMID 28877994]; GPRC5C (IntAct) [PMID 28877994]; GRSF1 (BioGRID) [PMID 29802200]; GRWD1 (BioGRID) [PMID 29802200]; GSK3B (IntAct/BioGRID) [PMID 17353931]; GSN (IntAct/BioGRID) [PMID 28877994, 29802200]; GTF2I (IntAct) [PMID 28877994]; GTF3C1 (BioGRID) [PMID 29802200]; GTF3C2 (BioGRID) [PMID 29802200]; GTF3C3 (BioGRID) [PMID 29802200]; GTF3C4 (BioGRID) [PMID 29802200]; GTF3C5 (BioGRID) [PMID 29802200]; GTPBP1 (IntAct/BioGRID) [PMID 28514442, 29802200, 33961781]; GTPBP10 (BioGRID) [PMID 29802200]; GTPBP2 (IntAct/BioGRID) [PMID 32296183]; GTPBP4 (BioGRID) [PMID 29802200]; GULP1 (IntAct) [PMID 28877994]; H1-10 (BioGRID) [PMID 29802200, 35831314]; H1-2 (IntAct/BioGRID) [PMID 28877994, 29802200].
SNRNP70 interacts with H1-5 (IntAct) [PMID 28877994]; H2AC11 (IntAct/BioGRID) [PMID 28514442, 33961781]; H2AC13 (IntAct/BioGRID) [PMID 28514442, 33961781]; H2AC15 (IntAct/BioGRID) [PMID 28514442, 33961781]; H2AC16 (IntAct/BioGRID) [PMID 28514442, 33961781]; H2AC17 (IntAct/BioGRID) [PMID 28514442, 33961781]; H3C1 (BioGRID) [PMID 26527279, 29764937]; H3C10 (BioGRID) [PMID 26527279, 29764937]; H3C11 (BioGRID) [PMID 26527279, 29764937]; H3C12 (BioGRID) [PMID 26527279, 29764937]; H3C2 (BioGRID) [PMID 26527279, 29764937]; H3C3 (BioGRID) [PMID 26527279, 29764937]; H3C4 (BioGRID) [PMID 26527279, 29764937]; H3C6 (BioGRID) [PMID 26527279, 29764937]; H3C7 (BioGRID) [PMID 26527279, 29764937]; H3C8 (BioGRID) [PMID 26527279, 29764937]; H4C1 (BioGRID) [PMID 30804502]; H4C11 (BioGRID) [PMID 30804502]; H4C12 (BioGRID) [PMID 30804502]; H4C13 (BioGRID) [PMID 30804502]; H4C14 (BioGRID) [PMID 30804502]; H4C15 (BioGRID) [PMID 30804502]; H4C16 (BioGRID) [PMID 30804502]; H4C2 (BioGRID) [PMID 30804502]; H4C3 (BioGRID) [PMID 30804502].
SNRNP70 interacts with H4C4 (BioGRID) [PMID 30804502]; H4C5 (BioGRID) [PMID 30804502]; H4C6 (BioGRID) [PMID 30804502]; H4C8 (BioGRID) [PMID 30804502]; H4C9 (BioGRID) [PMID 30804502]; HADHA (IntAct) [PMID 28877994]; HADHB (IntAct) [PMID 28877994]; HCFC1 (IntAct/HPRD) [PMID 12456665, 28877994]; HDAC1 (BioGRID) [PMID 35831314]; HDAC2 (IntAct/BioGRID) [PMID 23752268]; HDLBP (IntAct/BioGRID) [PMID 28877994, 29802200, 36244648]; HELZ (IntAct) [PMID 28877994]; HEXIM1 (BioGRID) [PMID 29802200]; HEXIM2 (BioGRID) [PMID 29802200]; HIP1 (IntAct) [PMID 28877994]; HLA-A (IntAct) [PMID 28877994]; HNRNPA0 (IntAct/BioGRID) [PMID 28877994, 29802200]; HNRNPA1 (IntAct/BioGRID) [PMID 28877994, 29802200, 35831314]; HNRNPA2B1 (IntAct/BioGRID/HPRD) [PMID 1833625, 28877994, 29802200, 35831314]; HNRNPA3 (IntAct/BioGRID) [PMID 28877994, 29802200]; HNRNPAB (IntAct/BioGRID) [PMID 28877994, 29802200]; HNRNPC (IntAct/BioGRID) [PMID 28877994, 29802200, 35831314]; HNRNPD (IntAct/BioGRID) [PMID 28877994, 29802200]; HNRNPDL (IntAct/BioGRID) [PMID 22939629, 28877994, 29802200]; HNRNPF (IntAct/BioGRID) [PMID 28877994, 29802200].
SNRNP70 interacts with HNRNPH1 (BioGRID) [PMID 22939629, 26760575, 29802200]; HNRNPH2 (BioGRID) [PMID 29802200]; HNRNPH3 (IntAct/BioGRID) [PMID 28877994, 29802200]; HNRNPK (IntAct/BioGRID) [PMID 22939629, 28877994, 29802200]; HNRNPL (IntAct/BioGRID) [PMID 28877994, 29802200]; HNRNPLL (BioGRID) [PMID 29802200]; HNRNPM (IntAct/BioGRID) [PMID 28877994, 29802200, 35831314]; HNRNPR (IntAct/BioGRID) [PMID 22939629, 28514442, 29802200]; HNRNPU (BioGRID) [PMID 22939629, 29802200]; HNRNPUL1 (BioGRID) [PMID 29802200]; HNRNPUL2 (BioGRID) [PMID 29802200]; HP1BP3 (BioGRID) [PMID 29802200]; HSD17B12 (BioGRID) [PMID 29802200]; HSD17B4 (IntAct) [PMID 28877994]; HSDL2 (IntAct) [PMID 28877994]; HSP90AA1 (IntAct) [PMID 28877994]; HSP90AB1 (IntAct) [PMID 28877994]; HSP90B1 (IntAct) [PMID 28877994]; HSPA1A (IntAct) [PMID 28877994]; HSPA1B (IntAct) [PMID 28877994]; HSPA5 (IntAct/BioGRID) [PMID 22939629, 28877994]; HSPA8 (IntAct) [PMID 28877994]; HSPA9 (IntAct) [PMID 28877994]; HSPBP1 (IntAct) [PMID 28877994]; HSPD1 (IntAct) [PMID 28877994].
SNRNP70 interacts with HSPH1 (IntAct) [PMID 28877994]; HTATSF1 (BioGRID/HPRD) [PMID 11780068, 29802200]; HUNK (IntAct) [PMID 35914814]; HYCC1 (IntAct) [PMID 28877994]; IARS1 (IntAct) [PMID 28877994]; IDH1 (IntAct) [PMID 28877994]; IFI16 (IntAct/BioGRID) [PMID 25665578]; IFIT1 (IntAct/BioGRID) [PMID 21642987]; IFIT2 (IntAct/BioGRID) [PMID 21642987]; IFIT3 (IntAct/BioGRID) [PMID 21642987]; IGF2BP1 (IntAct/BioGRID) [PMID 28877994, 29802200]; IGF2BP2 (IntAct/BioGRID) [PMID 28877994, 29802200]; IGF2BP3 (IntAct/BioGRID) [PMID 28877994, 29802200]; IGHV3-72 (BioGRID) [PMID 29802200]; IGKV4-1 (BioGRID) [PMID 29802200]; IK (BioGRID) [PMID 29802200]; IL32 (BioGRID) [PMID 25178676]; IL7R (BioGRID) [PMID 23151878]; ILF2 (IntAct/BioGRID) [PMID 28877994, 29802200]; ILF3 (BioGRID) [PMID 22939629, 29802200]; INPP5A (IntAct) [PMID 28877994]; IQGAP1 (IntAct/BioGRID) [PMID 28877994, 29802200]; ISY1 (BioGRID) [PMID 29802200]; ITFG1 (BioGRID) [PMID 25437307]; ITGA4 (BioGRID) [PMID 22623428].
SNRNP70 interacts with ITM2B (IntAct) [PMID 28877994]; ITSN1 (IntAct) [PMID 35914814]; JMJD6 (IntAct) [PMID 24498420]; JUN (IntAct) [PMID 25609649]; JUP (IntAct) [PMID 28877994]; KCTD3 (IntAct) [PMID 28877994]; KGD4 (BioGRID) [PMID 22939629]; KHDRBS1 (IntAct/BioGRID) [PMID 28877994, 29802200, 31413325]; KHSRP (IntAct) [PMID 28877994]; KIF11 (BioGRID) [PMID 26344197]; KIF14 (BioGRID) [PMID 31586073]; KIF20A (BioGRID) [PMID 31586073]; KIF23 (BioGRID) [PMID 31586073]; KIF2A (BioGRID) [PMID 29802200]; KIF5B (IntAct) [PMID 28877994]; KIN (IntAct/BioGRID) [PMID 28877994, 29802200]; KLHL8 (IntAct/BioGRID) [PMID 28514442, 33961781]; KNOP1 (IntAct/BioGRID) [PMID 28514442, 29802200]; KPNA1 (IntAct) [PMID 28877994]; KPNA2 (BioGRID) [PMID 29802200]; KPNA3 (IntAct) [PMID 28877994]; KPNB1 (IntAct) [PMID 28877994]; KRI1 (BioGRID) [PMID 29802200]; KRR1 (BioGRID) [PMID 29802200]; KRT18 (BioGRID) [PMID 29802200].
SNRNP70 interacts with KRT8 (BioGRID) [PMID 29802200]; L1TD1 (IntAct) [PMID 25702638]; LACTB (IntAct) [PMID 28877994]; LAD1 (IntAct) [PMID 28877994]; LARP1 (IntAct/BioGRID) [PMID 28514442, 28877994, 29802200, 33961781]; LARP1B (IntAct/BioGRID) [PMID 28514442, 29802200, 33961781]; LARP4 (BioGRID) [PMID 29802200]; LARP4B (BioGRID) [PMID 29802200]; LARP7 (IntAct/BioGRID) [PMID 18281698, 28514442, 29802200, 33961781]; LASP1 (IntAct) [PMID 28877994]; LDHA (IntAct) [PMID 28877994]; LDHB (IntAct) [PMID 28877994]; LGALS8 (IntAct) [PMID 28877994]; LGALS9 (BioGRID) [PMID 31995728]; LIMA1 (IntAct) [PMID 28877994]; LIMCH1 (IntAct) [PMID 28877994]; LIN28A (BioGRID) [PMID 24778252]; LIN28B (BioGRID) [PMID 29802200]; LMNA (IntAct) [PMID 28877994]; LMNB1 (IntAct) [PMID 28877994]; LMO7 (IntAct) [PMID 28877994]; LRP1 (BioGRID) [PMID 20205790]; LRPAP1 (IntAct) [PMID 28877994]; LRPPRC (IntAct) [PMID 28877994]; LRRC59 (IntAct/BioGRID) [PMID 28877994, 29802200].
SNRNP70 interacts with LRRFIP2 (BioGRID) [PMID 29802200]; LRRK2 (IntAct) [PMID 31046837]; LSG1 (BioGRID) [PMID 29802200]; LSM1 (BioGRID) [PMID 29395067]; LSM11 (IntAct) [PMID 28877994]; LSM12 (BioGRID) [PMID 29802200]; LSM14A (IntAct) [PMID 28877994]; LSM14B (BioGRID) [PMID 29802200]; LSM2 (BioGRID) [PMID 29395067, 29802200]; LSM4 (BioGRID) [PMID 29395067, 29802200]; LTN1 (BioGRID) [PMID 29802200]; LTV1 (BioGRID) [PMID 29802200]; LUC7L (BioGRID) [PMID 26344197, 29802200]; LUC7L2 (BioGRID) [PMID 26186194, 26344197]; LUC7L3 (BioGRID) [PMID 29802200]; LUZP1 (IntAct) [PMID 28877994]; LYAR (BioGRID) [PMID 29802200]; MAGED2 (BioGRID) [PMID 29802200]; MAGOH (IntAct/BioGRID) [PMID 23084401]; MAGOHB (BioGRID) [PMID 29802200]; MALSU1 (IntAct) [PMID 28877994]; MAP1B (BioGRID) [PMID 35777956]; MAP4 (IntAct) [PMID 28877994]; MAP4K5 (IntAct/BioGRID) [PMID 32707033]; MAP7D1 (BioGRID) [PMID 29802200].
SNRNP70 interacts with MAP7D2 (IntAct) [PMID 28877994]; MAPK1 (IntAct) [PMID 28877994]; MAPK14 (IntAct) [PMID 28877994]; MAPT (IntAct/BioGRID) [PMID 29802200, 31413325, 35063084]; MARCKS (IntAct) [PMID 28877994]; MARCKSL1 (IntAct) [PMID 28877994]; MATR3 (IntAct/BioGRID) [PMID 26344197, 28877994, 29802200]; MAZ (BioGRID) [PMID 29802200]; MCM3 (IntAct) [PMID 28877994]; MCM5 (IntAct) [PMID 28877994]; MDH1 (IntAct) [PMID 28877994]; MDH2 (IntAct) [PMID 28877994]; MED4 (IntAct) [PMID 28877994]; MEN1 (BioGRID) [PMID 35850772]; MEPCE (IntAct/BioGRID) [PMID 28514442, 29802200, 33961781]; METTL14 (IntAct/BioGRID) [PMID 29507755]; METTL16 (BioGRID) [PMID 29802200]; METTL17 (BioGRID) [PMID 29802200]; METTL3 (IntAct/BioGRID) [PMID 29507755]; MEX3D (BioGRID) [PMID 29802200]; MFGE8 (IntAct) [PMID 28877994]; MICALL1 (IntAct) [PMID 28877994]; MISP (IntAct) [PMID 28877994]; MKI67 (BioGRID) [PMID 29802200]; MKRN1 (IntAct/BioGRID) [PMID 28514442, 33961781].
SNRNP70 interacts with MKRN2 (IntAct/BioGRID) [PMID 28514442, 29802200, 33961781]; MOCOS (IntAct) [PMID 28877994]; MOV10 (IntAct/BioGRID) [PMID 28877994, 29802200]; MPHOSPH10 (BioGRID) [PMID 29802200]; MPHOSPH6 (BioGRID) [PMID 29802200]; MPRIP (IntAct/BioGRID) [PMID 28877994, 29802200]; MRM3 (BioGRID) [PMID 29802200]; MRPL1 (BioGRID) [PMID 29802200]; MRPL10 (BioGRID) [PMID 29802200]; MRPL11 (BioGRID) [PMID 29802200]; MRPL13 (BioGRID) [PMID 29802200]; MRPL15 (IntAct/BioGRID) [PMID 28514442, 29802200]; MRPL16 (BioGRID) [PMID 29802200]; MRPL17 (BioGRID) [PMID 29802200]; MRPL18 (BioGRID) [PMID 29802200]; MRPL19 (BioGRID) [PMID 29802200]; MRPL2 (BioGRID) [PMID 29802200]; MRPL20 (BioGRID) [PMID 29802200]; MRPL21 (BioGRID) [PMID 29802200]; MRPL22 (BioGRID) [PMID 29802200]; MRPL23 (BioGRID) [PMID 29802200]; MRPL24 (BioGRID) [PMID 29802200]; MRPL28 (BioGRID) [PMID 29802200]; MRPL3 (BioGRID) [PMID 29802200]; MRPL30 (BioGRID) [PMID 29802200].
SNRNP70 interacts with MRPL33 (BioGRID) [PMID 29802200]; MRPL38 (BioGRID) [PMID 29802200]; MRPL39 (BioGRID) [PMID 29802200]; MRPL4 (BioGRID) [PMID 29802200]; MRPL40 (BioGRID) [PMID 29802200]; MRPL41 (BioGRID) [PMID 29802200]; MRPL43 (BioGRID) [PMID 29802200]; MRPL44 (BioGRID) [PMID 29802200]; MRPL45 (IntAct/BioGRID) [PMID 28514442, 29802200]; MRPL46 (BioGRID) [PMID 29802200]; MRPL47 (BioGRID) [PMID 29802200]; MRPL48 (BioGRID) [PMID 29802200]; MRPL49 (BioGRID) [PMID 29802200]; MRPL50 (BioGRID) [PMID 29802200]; MRPL51 (BioGRID) [PMID 29802200]; MRPL53 (BioGRID) [PMID 29802200]; MRPL54 (BioGRID) [PMID 29802200]; MRPL55 (BioGRID) [PMID 29802200]; MRPL9 (BioGRID) [PMID 29802200]; MRPS10 (IntAct/BioGRID) [PMID 28514442, 29802200, 33961781]; MRPS11 (BioGRID) [PMID 29802200]; MRPS12 (BioGRID) [PMID 29802200]; MRPS14 (IntAct/BioGRID) [PMID 28514442, 29802200]; MRPS15 (BioGRID) [PMID 29802200]; MRPS16 (BioGRID) [PMID 29802200].
SNRNP70 interacts with MRPS17 (BioGRID) [PMID 29802200]; MRPS18A (BioGRID) [PMID 29802200]; MRPS18B (BioGRID) [PMID 29802200]; MRPS18C (IntAct/BioGRID) [PMID 28514442, 33961781]; MRPS2 (BioGRID) [PMID 29802200]; MRPS21 (BioGRID) [PMID 29802200]; MRPS22 (IntAct/BioGRID) [PMID 28514442, 29802200, 33961781]; MRPS23 (BioGRID) [PMID 29802200]; MRPS24 (BioGRID) [PMID 29802200, 33961781]; MRPS25 (BioGRID) [PMID 29802200]; MRPS26 (IntAct/BioGRID) [PMID 22939629, 28514442, 29802200, 33961781]; MRPS27 (BioGRID) [PMID 29802200]; MRPS28 (BioGRID) [PMID 29802200]; MRPS30 (BioGRID) [PMID 29802200]; MRPS31 (IntAct/BioGRID) [PMID 28514442, 29802200, 33961781]; MRPS33 (IntAct/BioGRID) [PMID 28514442, 29802200, 33961781]; MRPS34 (BioGRID) [PMID 29802200]; MRPS35 (IntAct/BioGRID) [PMID 28514442, 29802200, 33961781]; MRPS5 (BioGRID) [PMID 29802200]; MRPS6 (BioGRID) [PMID 29802200]; MRPS7 (IntAct/BioGRID) [PMID 28514442, 29802200, 33961781]; MRPS9 (IntAct/BioGRID) [PMID 28514442, 29802200, 33961781]; MRTO4 (BioGRID) [PMID 29802200]; MS4A6A (IntAct) [PMID 31413325]; MSH6 (BioGRID) [PMID 29802200].
SNRNP70 interacts with MSI1 (BioGRID) [PMID 29802200]; MSI2 (IntAct/BioGRID) [PMID 28877994, 29802200]; MTA2 (BioGRID) [PMID 35831314]; MTDH (BioGRID) [PMID 29802200]; MTERF3 (BioGRID) [PMID 29802200]; MTHFD1 (BioGRID) [PMID 22939629]; MTREX (BioGRID) [PMID 29802200]; MTUS1 (IntAct) [PMID 28877994]; MTUS2 (IntAct) [PMID 28877994]; MVP (IntAct) [PMID 28877994]; MYBBP1A (BioGRID) [PMID 29802200]; MYC (IntAct/BioGRID) [PMID 20195357, 35013218, 36424410]; MYCN (BioGRID) [PMID 35013218]; MYEF2 (BioGRID) [PMID 29802200]; MYH10 (BioGRID) [PMID 29802200]; MYH9 (IntAct/BioGRID) [PMID 28877994, 29802200]; MYL1 (BioGRID) [PMID 29802200]; MYL12A (BioGRID) [PMID 29802200]; MYL12B (IntAct) [PMID 28877994]; MYL6 (IntAct/BioGRID) [PMID 28877994, 29802200]; MYO18A (IntAct) [PMID 28877994]; MYO1B (IntAct) [PMID 28877994]; MYO1D (IntAct) [PMID 28877994]; MYO6 (IntAct/BioGRID) [PMID 24981860, 28877994]; MYOF (IntAct) [PMID 28877994].
SNRNP70 interacts with MZT2B (BioGRID) [PMID 29802200]; NACA (IntAct) [PMID 28877994]; NAF1 (BioGRID) [PMID 29802200]; NAGK (IntAct) [PMID 28877994]; NAP1L1 (IntAct/BioGRID) [PMID 28877994, 29802200]; NAPA (IntAct) [PMID 28877994]; NAPG (IntAct) [PMID 28877994]; NCBP1 (IntAct/BioGRID) [PMID 28514442, 28877994, 29802200, 32960270, 33961781]; NCBP2 (BioGRID) [PMID 29802200]; NCBP3 (IntAct/BioGRID) [PMID 29802200, 32960270]; NCL (IntAct/BioGRID) [PMID 28877994, 29802200]; NDE1 (IntAct) [PMID 28877994]; NDUFS2 (IntAct) [PMID 28877994]; NECAP1 (IntAct) [PMID 28877994]; NELFE (BioGRID) [PMID 29802200]; NFX1 (BioGRID) [PMID 31059266]; NHERF2 (IntAct) [PMID 28877994]; NIFK (BioGRID) [PMID 29802200]; NIP7 (BioGRID) [PMID 29802200]; NKAP (BioGRID) [PMID 29802200]; NKRF (BioGRID) [PMID 29802200]; NKTR (BioGRID) [PMID 29802200]; NME4 (BioGRID) [PMID 29802200]; NOA1 (BioGRID) [PMID 29802200]; NOC4L (BioGRID) [PMID 29802200].